# utilization of carbon source: decreased (linoleic acid)

Organism: Saccharomyces cerevisiae S288C
Source: Saccharomyces Genome Database phenotype annotations

Genes whose perturbation gives this phenotype (1):
- ZNF1 (DNA-binding domain containing protein): null, classical genetics, nonfermentable carbon source PMID:25673751

Parent terms: is a utilization of carbon source: decreased
